LY-2874455
Homo sapiens, DGIdb

Targets (4):
- FGFR2 (fibroblast growth factor receptor 2): inhibitor; ChEMBL
- FGFR4 (fibroblast growth factor receptor 4): inhibitor; ChEMBL
- FGFR1 (fibroblast growth factor receptor 1): inhibitor; ChEMBL
- FGFR3 (fibroblast growth factor receptor 3): inhibitor; ChEMBL
